voltage-gated sodium channel activity involved in cardiac muscle cell action potential
Homo sapiens, Gene Ontology annotations

Enables the transmembrane transfer of a sodium ion by a voltage-gated channel through the plasma membrane of a cardiac muscle cell contributing to the depolarization phase of an action potential. A voltage-gated channel is a channel whose open state is dependent on the voltage across the membrane in which it is embedded.

Identifier: GO:0086006
Parent terms: is a voltage-gated sodium channel activity
Child terms with annotated genes: voltage-gated sodium channel activity involved in AV node cell action potential (1); voltage-gated sodium channel activity involved in bundle of His cell action potential (1); voltage-gated sodium channel activity involved in Purkinje myocyte action potential (1); voltage-gated sodium channel activity involved in SA node cell action potential (1)
Aspect: molecular function
Evidence codes: IDA direct assay; IEA electronic annotation; IMP mutant phenotype

Genes annotated directly (4):
- SCN5A (sodium voltage-gated channel alpha subunit 5): enables, IDA PMID:18065446; IMP PMID:18616619; IDA PMID:19808477; IMP PMID:21895525; 2 more
- SCN4B (sodium voltage-gated channel beta subunit 4): enables, IMP PMID:17592081
- SCN2B (sodium voltage-gated channel beta subunit 2): enables, IEA
- SCN3B (sodium voltage-gated channel beta subunit 3): enables, IEA
